Organism: Gallus gallus
Source: Gene Ontology annotations
Aspect: biological process
Evidence codes: IBA biological aspect of ancestor; IDA direct assay; IEA electronic annotation; ISS sequence or structural similarity

Genes annotated directly (10):
- HSP90AB1 (heat shock protein 90 alpha family class B member 1): involved in, IBA; IEA
- HSF3 (heat shock factor protein 3): involved in, IDA PMID:11387221
- CDK1 (cyclin dependent kinase 1): involved in, IDA PMID:11387221
- HIKESHI (Hikeshi, heat shock protein nuclear import factor): involved in, ISS; IEA
- SUMO1 (small ubiquitin-like modifier 1): involved in, ISS
- DNAJA4 (DnaJ heat shock protein family (Hsp40) member A4): involved in, IBA
- YWHAE (tyrosine 3-monooxygenase/tryptophan 5-monooxygenase activation protein epsilon): involved in, ISS; IEA
- LOC425431 (dnaJ homolog subfamily A member 1-like): involved in, IBA
- HSF1 (heat shock transcription factor 1): involved in, IDA PMID:11387221; IEA
- HSP90AA1 (heat shock protein 90 alpha family class A member 1): involved in, IBA

Genes annotated directly: involved in, IEA (14):
BAG3 TRPV4 ANO1 HMOX1 DNAJB1 SLU7 IER5 A0A8V0XAB0 TRPV1 DHX36 HTRA2 TPR TCIM PDCD6

Further genes annotated to more specific terms (3):
- RBBP7 (RB binding protein 7, chromatin remodeling factor)
- NUP160 (nucleoporin 160)
- HSBP1 (heat shock factor binding protein 1)

GO term: cellular response to heat
Any process that results in a change in state or activity of a cell (in terms of movement, secretion, enzyme production, gene expression, etc.) as a result of a heat stimulus, a temperature stimulus above the optimal temperature for that organism.
Identifier: GO:0034605
Synonyms: cellular response to heat stress
Parent terms: is a response to heat; is a cellular response to stress
Child terms with annotated genes: mRNA export from nucleus in response to heat stress (2); cellular heat acclimation (2)
